# resistance to chemicals: increased (flucytosine)

Organism: Candida albicans SC5314
Source: Candida Genome Database phenotype annotations

Genes whose perturbation gives this phenotype (17):
- NOP14 (snoRNA-binding rRNA-processing protein): null, heterozygous diploid, competitive growth PMID:17604452
- FCA1 (cytosine deaminase): unspecified, unknown ploidy, classical genetics, mutations are associated with resistance to flucytosine (5-FC) in clinical isolates PMID:15504867
- FCY21 (purine-cytosine permease): null, heterozygous diploid, competitive growth PMID:17604452
- UTP20 (Utp20p): null, heterozygous diploid, competitive growth PMID:17604452
- SSN6 (transcription regulator): null, homozygous diploid, systematic mutation set, strongly resistant PMID:20041210
- CAALFM_CR02510WA (uncharacterized protein): null, homozygous diploid, systematic mutation set, strongly resistant PMID:20041210
- FUR1 (uracil phosphoribosyltransferase): unspecified, heterozygous diploid, classical genetics PMID:15155225; null, heterozygous diploid, competitive growth PMID:17604452; repressible, heterozygous diploid, classical genetics PMID:17604452; 1 more
- BMS1 (GTPase): null, heterozygous diploid, competitive growth PMID:17604452
- FCY2 (Fcy2p): null, heterozygous diploid, competitive growth PMID:17604452; unspecified, unknown ploidy, classical genetics, mutation is associated with resistance to flucytosine (5-FC) in clinical isolates but has not been s PMID:15504867
- UTP5 (Utp5p): null, heterozygous diploid, competitive growth PMID:17604452
- PRR2 (Prr2p): null, heterozygous diploid, competitive growth PMID:17604452
- RRP9 (Rrp9p): null, heterozygous diploid, competitive growth PMID:17604452
- NOC4 (ribosome biosynthesis protein): null, heterozygous diploid, competitive growth PMID:17604452
- UTP15 (snoRNA-binding rRNA-processing protein): null, heterozygous diploid, competitive growth PMID:17604452
- SAS10 (rRNA-processing protein): null, heterozygous diploid, competitive growth PMID:17604452
- ISY1 (Isy1p): null, heterozygous diploid, competitive growth PMID:17604452
- ENP2 (ribosome biosynthesis protein): null, heterozygous diploid, competitive growth PMID:17604452

Parent terms: is a resistance to chemicals: increased
